Organism: Homo sapiens
Source: KEA3, PTMsigDB library
Content: substrates from PTMsigDB

Substrates (13):
TBK1, MAPT, TP53, KATNA1, PSMC4, DPYSL3, SIAH2, CARHSP1, H3-3A, DPYSL2, EIF4EBP1, DCX, CRMP1

Kinase: DYRK2 (dual specificity tyrosine phosphorylation regulated kinase 2)
